normal endoplasmic reticulum morphology
Schizosaccharomyces pombe, PomBase single-locus phenotype annotations

A physical cellular phenotype observed in the vegetative growth phase of the life cycle in which the size, shape, or structure of the endoplasmic reticulum is normal (i.e. indistinguishable from wild type).

Identifier: FYPO:0000355
Synonyms: normal endoplasmic reticulum morphology during vegetative growth; normal ER morphology
Parent terms: is a normal subcellular component during vegetative growth

Genes whose perturbation gives this phenotype (5):
- ire1 (serine/threonine protein kinase Ppk4): ire1delta (deletion, microscopy) PMID:41259369
- nup120 (nucleoporin, WD repeat Nup120): nup120delta (deletion, microscopy) PMID:41259369
- gsa1 (glutathione synthetase large and small subunit Gsa1): gsa1delta (deletion, microscopy) PMID:41259369
- hva22 (ER membrane organization protein, HVA22/TB2/DP1 family protein): hva22delta (deletion, microscopy) PMID:37553386
- spo14 (GDP/GTP exchange factor Spo14): spo14-B221 (nucleotide_mutation, Not assayed or wild type, microscopy) PMID:12631727
